microRNA set: stress granule assembly (GO:0034063)
Species: Rattus norvegicus
Database: miEAA, GO Annotations indirect mature

microRNAs (1):
rno-miR-134-5p
